Organism: Homo sapiens
Source: Harmonizome
Target genes of transcription factors predicted using known transcription factor binding site motifs

CTNNA1 (CREB, ATF)

Collection: MotifMap Predicted Transcription Factor Targets
